Organism: Mus musculus
Source: singleCellBase
Tissue: Skin

Markers, PMID 32109378 (6):
- Hbb-bt (hemoglobin, beta adult t chain)
- Alas2 (aminolevulinic acid synthase 2, erythroid)
- Hba-bt
- Hba-a1 (hemoglobin alpha, adult chain 1)
- Hba-a2 (hemoglobin alpha, adult chain 2)
- Acta1 (actin alpha 1, skeletal muscle)

Markers, PMID 32109378 (2):
- Acta1 (actin alpha 1, skeletal muscle)
- Hbb-bt (hemoglobin, beta adult t chain)

Cell type: Misc, Skin
Subtypes: RBC; SM
Papers: The Molecular Anatomy of Mouse Skin during Hair Growth and Rest
